Organism: Mus musculus
Source: Enrichr library MGI Mammalian Phenotype 2017
Set type: genes associated with a phenotype

Genes (15):
Adora2a Adra1b Adra1d Apba1 Chrm5 Chrna4 Cnr1 Drd2 Drd4 Gnaz Hipk2 Lrrk2 Pdlim5 Tacr1 Wfs1

Set: MP:0009750 impaired behavioral response to addictive substance
